Phenotype: Abnormal periodontium morphology
Species: Homo sapiens
Database: Human Phenotype Ontology gene annotations
Description: Any abnormality of the periodontium.
Identifier: HP:0410026
Synonyms: Abnormality of the periodontium
Parent terms: is a Abnormality of the dentition
Child terms with annotated genes: Alveolar bone loss around teeth (2)

Genes with this phenotype in their diseases (1):
- USP9X (ubiquitin specific peptidase 9 X-linked): X-linked female restricted facial dysmorphism-short stature-choanal atresia-intellectual disability (ORPHA:480880, occasional)

Further genes annotated to more specific terms (2):
C1R CTSC
